Organism: Gallus gallus
Source: Gene Ontology annotations
Aspect: biological process
Evidence codes: IEA electronic annotation

Genes annotated directly (1):
- CALCR (calcitonin receptor): involved in, IEA

GO term: amylin receptor 2 signaling pathway
The series of molecular signals initiated by an extracellular amylin, or another ligand, combining with an amylin receptor 2 (AMY2), a G protein-coupled receptor complex, on the surface of the target cell. The AMY2 signaling pathway can also be initiated by adrenomedullin (AM/ADM).
Identifier: GO:0150060
Synonyms: AMY2 signaling pathway
Parent terms: is a amylin receptor signaling pathway
